GO term: regulation of toll-like receptor 6 signaling pathway
Species: Homo sapiens
Database: Gene Ontology annotations
Description: Any process that modulates the frequency, rate, or extent of toll-like receptor 6 signaling pathway.
Identifier: GO:0034151
Synonyms: regulation of TLR6 signaling pathway; regulation of toll-like receptor 6 signalling pathway
Parent terms: is a regulation of pattern recognition receptor signaling pathway
Regulates: regulates toll-like receptor 6 signaling pathway
Child terms with annotated genes: negative regulation of toll-like receptor 6 signaling pathway (1)
Aspect: biological process
Evidence codes: IEA electronic annotation; ISS sequence or structural similarity

Genes annotated directly (1):
- TREM2 (triggering receptor expressed on myeloid cells 2): involved in, ISS (occurs in mature microglial cell; part of negative regulation of neuroinflammatory response); IEA

Further genes annotated to more specific terms (1):
MIR210
